Organism: Rattus norvegicus
Source: Rat Genome Database disease ontology annotations
Evidence codes: ISO sequence orthology

Genes annotated directly (1):
- Polrmt (RNA polymerase mitochondrial): ISO from OMIM; ISO from ClinVar PMID:25741868

Disease: combined oxidative phosphorylation deficiency 55
A combined oxidative phosphorylation deficiency that has material basis in homozygous, compound heterozygous, or heterozygous mutation in the POLRMT gene on chromosome 19p13.
Identifier: DOID:0070428
Synonyms: COXPD55; POLRMT-RELATED CONDITION
Parent terms: is a autosomal genetic disease; is a combined oxidative phosphorylation deficiency
